Organism: Mus musculus
Source: miEAA, miRTarBase mature

microRNAs (1):
mmu-miR-340-5p

microRNA set: Hdac9
